Organism: Homo sapiens
Source: Rat Genome Database disease ontology annotations
Evidence codes: ISO sequence orthology

Genes annotated directly (1):
- CCL2 (C-C motif chemokine ligand 2): ISO PMID:8231108

Disease: Granulomatous Vasculitis
Inflammation of any one of the blood vessels or lymphatic vessels in the body, featuring a granulomatous component.
Identifier: DOID:9006559
Parent terms: is a vasculitis
